# PMC11312684__F1

Organism: Homo sapiens
Source: Harmonizome dataset PFOCR Pathway Figure Associations 2024
Set type: pathway
Association: protein-pathway associations extracted from figures in published literature
Measurement: association by literature curation

GSH synthesis and transport of precursor amino acids: (a) Gamma-Glutamyl cycle of GSH synthesis (Pathway Figure Optical Character Recognition, )

Genes (7):
SLC7A5 SLC1A4 SLC7A11 CD44 SLC1A5 SLC3A2 GLS

Study: PMC11312684
Link: https://pfocr.wikipathways.org/figures/PMC11312684__F1.html
